GO term: embryonic brain development
Species: Macaca mulatta
Database: Gene Ontology annotations
Description: The process occurring during the embryonic phase whose specific outcome is the progression of the brain over time, from its formation to the mature structure.
Identifier: GO:1990403
Parent terms: is a embryonic organ development
Aspect: biological process
Evidence codes: IBA biological aspect of ancestor; IEA electronic annotation

Genes annotated directly (1):
- TBC1D23 (TBC1 domain family member 23): involved in, IEA; IBA

Genes annotated directly: involved in, IEA (8):
WNT1, CTNNB1, PPIL1, CDC40, PRICKLE1, EN1, RNF112, EN2
